Organism: Homo sapiens
Source: miEAA, GO Annotations indirect mature

microRNAs (16):
hsa-miR-5582-3p, hsa-miR-3176, hsa-miR-548ah-3p, hsa-miR-4726-3p, hsa-miR-548ae-3p, hsa-miR-3190-5p, hsa-miR-548j-3p, hsa-miR-193b-3p, hsa-miR-3922-3p, hsa-miR-548aj-3p, hsa-miR-1-3p, hsa-miR-548aq-3p, hsa-miR-548am-3p, hsa-miR-548x-3p, hsa-miR-4743-5p, hsa-miR-222-3p

microRNA set: oxaloacetate transport (GO:0015729)
